Organism: Homo sapiens
Source: Harmonizome dataset NURSA Protein Complexes
Set type: protein complex
Association: protein-protein complex associations by identification of protein in complex recovered using IP-MS
Measurement: protein complex by immuno-precipitation followed by mass spectrometry

Genes (97):
ADNP, AGAP3, ARFGAP2, ARHGAP1, CCT7, CEP44, CLASP1, CLASP2, CNOT2, CPSF1, CSE1L, CTNND1, CTTN, DDX17, DDX19A, DDX42, DDX5, DIAPH1, DLG3, DMAP1, EEF1A1, EEF1G, EFTUD2, EIF3B, EIF4A1,
EIF4A2, EIF4A3, ELAVL1, ELF1, GATAD2A, GTF2I, HNRNPK, HNRNPU, HNRNPUL1, HSP90AB1, HSPA1B, HSPA5, HSPA8, KDM1A, KIF11, KIF23, KIFC1, MATR3, MLH1, MSH2, MSH6, NCBP1, NDRG1, NUP107, NUP155,
PARP1, PCBP1, PCBP2, PDCD6IP, PFKP, PICALM, PLA2G4A, POLD2, POLR1C, POU2F1, PPP1R10, PUF60, RACGAP1, RANGAP1, RFC1, RFC3, RFC4, RFC5, RPA1, RUVBL1, RUVBL2, SCYL2, SEC31A, SEPTIN9, SFPQ,
SH3GL1, SHOC2, SMARCA1, SMARCC1, SMARCE1, SMC1A, TARDBP, TCP1, TFAP4, TRIM28, TRIP13, TUBA1B, TUBA3E, TUBB, TUBB4B, TUBB6, UBA5, UBXN6, WIZ, WRNIP1, XPO1, XRCC6

Gene set: BL2013 (AGAP3)
